GNRH2
Homo sapiens, Harmonizome dataset Pathway Commons Protein-Protein Interactions

gonadotropin-releasing hormone 2. The protein encoded by this gene is a preproprotein that is cleaved to form a secreted 10 aa peptide hormone. The secreted decapeptide regulates reproduction in females by stimulating the secretion of both luteinizing- and follicle-stimulating hormones. Three transcript variants that encode unique proproteins but the same peptide hormone have been found for this gene. [provided by RefSeq, Jul 2008] (NCBI Entrez Gene Database, 2797)

Link: http://www.ncbi.nlm.nih.gov/gene/2797
Set type: interacting protein
Association: protein-protein associations from low-throughput or high-throughput protein-protein interaction data
Measurement: association by data aggregation

Genes (1):
- APP (amyloid beta precursor protein)
